Relations of Homo sapiens ZNF90 in curated interaction databases, through Pathway Commons

ZNF90 interacts with RPS6KB2 (BioGRID) [PMID 30320934].